Organism: Homo sapiens
Source: GeneSigDB
Tissue: Leukemia
Study organism: Human
Platform: RT-PCR
Source paper: PMID 16121216, TableS21

Genes (21):
- SIRT6 (sirtuin 6)
- SIN3A (SIN3 transcription regulator family member A)
- HDAC11 (histone deacetylase 11)
- SIRT5 (sirtuin 5)
- SIRT7 (sirtuin 7)
- SIRT4 (sirtuin 4)
- HDAC5 (histone deacetylase 5)
- SIRT1 (sirtuin 1)
- HDAC9 (histone deacetylase 9)
- KMT2A (lysine methyltransferase 2A)
- HDAC3 (histone deacetylase 3)
- HDAC10 (histone deacetylase 10)
- HDAC1 (histone deacetylase 1)
- HDAC2 (histone deacetylase 2)
- HDAC6 (histone deacetylase 6)
- HDAC4 (histone deacetylase 4)
- SIRT2 (sirtuin 2)
- HDAC8 (histone deacetylase 8)
- RBBP7 (RB binding protein 7, chromatin remodeling factor)
- RBBP4 (RB binding protein 4, chromatin remodeling factor)
- SIRT3 (sirtuin 3)

Signature: Leukemia_Bradbury05_23genes_RelatedProteinsMC
TABLE S2 Expression of deacetylases and related proteins in mononuclear cells from 23 primary AML patients relative to four different controls 
